GO term: positive regulation of abscisic acid-activated signaling pathway
Species: Macaca mulatta
Database: Gene Ontology annotations
Description: Any process that activates or increases the frequency, rate or extent of abscisic acid (ABA) signaling.
Identifier: GO:0009789
Synonyms: positive regulation of abscisic acid mediated signalling; up regulation of abscisic acid mediated signaling; up-regulation of abscisic acid mediated signaling; upregulation of abscisic acid mediated signaling
Parent terms: is a regulation of abscisic acid-activated signaling pathway; is a positive regulation of signal transduction
Regulates: positively regulates abscisic acid-activated signaling pathway
Aspect: biological process
Evidence codes: IEA electronic annotation

Genes annotated directly (1):
- LANCL2 (LanC like glutathione S-transferase 2): involved in, IEA
